embryonic cell
Danio rerio, ZFIN single-gene phenotypes, by affected structure or process

A cell of the embryo.

Identifier: ZFA:0007089
Parent terms: is a cell
Child terms with annotated genes: early embryonic cell (11); neural crest cell (74)
Aspect: zebrafish anatomy

Genes whose perturbation gives this phenotype (1):
- sinhcaf (SIN3-HDAC complex associated factor): (germ plasm decreased distribution) sinhcaf<ihb655/ihb655> (AB) ZDB-PUB-220510-20; (germ plasm absence of anatomical entity) sinhcaf<ihb655/ihb655> (AB) ZDB-PUB-220510-20

Further genes annotated to more specific terms (85):
- alx1 (ALX homeobox 1)
- arl6ip1 (ARL6 interacting reticulophagy regulator 1)
- atp6v0a1a (ATPase H+ transporting V0 subunit a1a)
- b4galt7 (beta-1,4-galactosyltransferase 7)
- bmp7a (bone morphogenetic protein 7a)
- cdk5rap3 (CDK5 regulatory subunit associated protein 3)
- cdx4 (caudal type homeobox 4)
- cep41 (centrosomal protein 41)
- cftr (CF transmembrane conductance regulator)
- chd7 (chromodomain helicase DNA binding protein 7)
- colec11 (collectin subfamily member 11)
- cthrc1a (collagen triple helix repeat containing 1a)
- ctr9 (CTR9 component of Paf1/RNA polymerase II complex)
- depdc1b (DEP domain containing 1B)
- dhrs9 (dehydrogenase/reductase 9)
- dicer1 (dicer 1, ribonuclease III)
- disp1 (dispatched RND transporter family member 1)
- dmxl2 (Dmx like 2)
- dun
- dzip1 (DAZ interacting zinc finger protein 1)
- ednraa (endothelin receptor type Aa)
- eif3ba (eukaryotic translation initiation factor 3, subunit Ba)
- erbb3b (erb-b2 receptor tyrosine kinase 3b)
- fn1a (fibronectin 1a)
- foxe1 (forkhead box E1)
- foxh1 (forkhead box H1)
- fscn1a (fascin actin-bundling protein 1a)
- fut8a (fucosyltransferase 8a (alpha (1,6) fucosyltransferase))
- gli1 (GLI family zinc finger 1)
- gli2a (GLI family zinc finger 2a)
- h2az2a (H2A.Z variant histone 2a)
- hcfc1b (host cell factor C1b)
- hs2st1a (heparan sulfate 2-O-sulfotransferase 1a)
- ip6k2a (inositol hexakisphosphate kinase 2a)
- ipo8 (importin 8)
- kitlga (kit ligand a)
- lef1 (lymphoid enhancer binding factor 1)
- lrp5 (low density lipoprotein receptor-related protein 5)
- masp1 (MBL associated serine protease 1)
- mecom (MDS1 and EVI1 complex locus)
- med13b (mediator complex subunit 13b)
- meis3 (myeloid ecotropic viral integration site 3)
- mib1 (MIB E3 ubiquitin protein ligase 1)
- mid1ip1l (MID1 interacting protein 1, like)
- mir1-1 (microRNA 1-1)
- mmp17b (matrix metallopeptidase 17b)
- mych (myelocytomatosis oncogene homolog)
- ncapg (non-SMC condensin I complex, subunit G)
- nrarpa (NOTCH regulated ankyrin repeat protein a)
- paf1 (PAF1 homolog, Paf1/RNA polymerase II complex component)
- pappa2 (pappalysin 2)
- pard3ab (par-3 family cell polarity regulator alpha, b)
- pax3a (paired box 3a)
- pbx4 (pre-B-cell leukemia transcription factor 4)
- plod3 (procollagen-lysine, 2-oxoglutarate 5-dioxygenase 3)
- pnn (pinin, desmosome associated protein)
- pnpo (pyridoxamine 5'-phosphate oxidase)
- polr1a (RNA polymerase I subunit A)
- polr1b (RNA polymerase I subunit B)
- prdm16 (PR domain containing 16)
- prickle1a (prickle homolog 1a)
- prickle1b (prickle homolog 1b)
- psen1 (presenilin 1)
- psen2 (presenilin 2)
- radil (Ras association and DIL domains)
- rtf1 (RTF1 homolog, Paf1/RNA polymerase II complex component)
- sh3pxd2aa (SH3 and PX domains 2Aa)
- smad5 (SMAD family member 5)
- snw1 (SNW domain containing 1)
- sox10 (SRY-box transcription factor 10)
- sox32 (SRY-box transcription factor 32)
- specc1lb (sperm antigen with calponin homology and coiled-coil domains 1-like b)
- tapt1b (transmembrane anterior posterior transformation 1b)
- tbx1 (T-box transcription factor 1)
- tln1 (talin 1)
- tp53 (tumor protein p53)
- vgll2a (vestigial-like family member 2a)
- vtg2 (vitellogenin 2)
- vwa1 (von Willebrand factor A domain containing 1)
- wnt11f2 (wnt 11, family member 2)
- wnt8a (wingless-type MMTV integration site family, member 8a)
- wnt9a (wingless-type MMTV integration site family, member 9A)
- yap1 (Yes1 associated transcriptional regulator)
- zfhx4 (zinc finger homeobox 4)
- zic2b (zic family member 2 (odd-paired homolog, Drosophila) b)
